CASP8AP2
Homo sapiens, miEAA, NPInter mature

microRNAs (57):
- hsa-miR-106a-3p
- hsa-miR-126-3p
- hsa-miR-1271-3p
- hsa-miR-1279
- hsa-miR-1284
- hsa-miR-144-3p
- hsa-miR-147a
- hsa-miR-154-3p
- hsa-miR-155-3p
- hsa-miR-182-3p
- hsa-miR-183-3p
- hsa-miR-2054
- hsa-miR-302a-3p
- hsa-miR-302b-3p
- hsa-miR-302d-3p
- hsa-miR-302e
- hsa-miR-3121-3p
- hsa-miR-3145-3p
- hsa-miR-323a-3p
- hsa-miR-329-3p
- hsa-miR-338-3p
- hsa-miR-340-3p
- hsa-miR-34a-3p
- hsa-miR-34c-5p
- hsa-miR-362-3p
- hsa-miR-369-3p
- hsa-miR-372-3p
- hsa-miR-373-3p
- hsa-miR-448
- hsa-miR-449a
- hsa-miR-449b-3p
- hsa-miR-450b-3p
- hsa-miR-487a-3p
- hsa-miR-489-3p
- hsa-miR-491-3p
- hsa-miR-493-3p
- hsa-miR-493-5p
- hsa-miR-494-3p
- hsa-miR-499a-3p
- hsa-miR-520a-5p
- hsa-miR-520b-3p
- hsa-miR-520c-3p
- hsa-miR-520d-5p
- hsa-miR-520e-3p
- hsa-miR-520f-3p
- hsa-miR-532-3p
- hsa-miR-568
- hsa-miR-586
- hsa-miR-590-3p
- hsa-miR-602
- hsa-miR-603
- hsa-miR-613
- hsa-miR-648
- hsa-miR-655-3p
- hsa-miR-656-3p
- hsa-miR-944
- hsa-miR-96-5p
